# GO0006897 endocytosis

Organism: Mus musculus
Source: miEAA, miRWalk GO mature

microRNAs (35):
mmu-let-7b-5p, mmu-miR-103-3p, mmu-miR-107-3p, mmu-miR-122-5p, mmu-miR-124-3p, mmu-miR-135a-5p, mmu-miR-136-5p, mmu-miR-149-5p, mmu-miR-155-5p, mmu-miR-15a-5p, mmu-miR-16-5p, mmu-miR-17-5p, mmu-miR-181a-5p, mmu-miR-190a-5p, mmu-miR-19b-3p, mmu-miR-20a-5p, mmu-miR-223-3p, mmu-miR-24-3p, mmu-miR-26a-5p, mmu-miR-297a-5p, mmu-miR-29a-3p, mmu-miR-29b-3p, mmu-miR-29c-3p, mmu-miR-301b-3p, mmu-miR-30e-5p,
mmu-miR-324-3p, mmu-miR-340-5p, mmu-miR-34b-5p, mmu-miR-362-5p, mmu-miR-425-5p, mmu-miR-451a, mmu-miR-541-5p, mmu-miR-758-3p, mmu-miR-7b-5p, mmu-miR-9-5p
